Protein bactericidal permeability-increasing (BPI)
Therapeutic Target Database, clinical trial target

Gene: BPI
Synonyms: CAP 57; BPI
Class: Bactericidal permeability increasing protein
Function: The cytotoxic action of BPI is limited to many species of Gram-negative bacteria; this specificity may be explained by a strong affinity of the very basic N-terminal half for the negatively charged lipopolysaccharides that are unique to the Gram-negative bacterial outer envelope. Has antibacterial activity against the Gram-nagative bacterium P.aeruginosa, this activity is inhibited by LPS from P.aeruginosa. {ECO:0000269|PubMed:1937776, ECO:0000269|PubMed:2722846}.

Drugs by highest clinical status
Phase 2: XOMA-629 (inhibitor)
